NT5C3A (Homo sapiens): relations recorded in curated interaction databases

NT5C3A interacts with AARS2 (IntAct/BioGRID) [PMID 30833792]; ABCA2 (BioGRID) [PMID 33961781]; ACAA2 (IntAct/BioGRID) [PMID 30833792]; ADAM18 (BioGRID) [PMID 33961781]; ADSS2 (IntAct/BioGRID) [PMID 30833792]; AGPAT1 (BioGRID) [PMID 33961781]; AKAP1 (BioGRID) [PMID 34079125]; ALDH18A1 (IntAct/BioGRID) [PMID 30833792]; BAG3 (BioGRID) [PMID 23824909]; BZW2 (IntAct/BioGRID) [PMID 28514442, 33961781]; CA5B (BioGRID) [PMID 35831314]; CALM1 (BioGRID) [PMID 33961781]; CALM2 (BioGRID) [PMID 33961781]; CALM3 (BioGRID) [PMID 33961781]; CALML3 (BioGRID) [PMID 33961781]; CCNF (BioGRID) [PMID 36114006]; CCR1 (BioGRID) [PMID 33961781]; CDC42 (IntAct/BioGRID) [PMID 26496610]; CDH23 (BioGRID) [PMID 33961781]; CHRNA4 (BioGRID) [PMID 33961781]; COQ8A (IntAct/BioGRID) [PMID 30833792]; CPVL (IntAct/BioGRID) [PMID 26186194, 28514442]; DESI1 (IntAct/BioGRID) [PMID 32296183]; DHX32 (IntAct/BioGRID) [PMID 30833792]; DPEP1 (IntAct/BioGRID) [PMID 28514442].
NT5C3A interacts with DPPA4 (BioGRID) [PMID 33961781]; EGLN3 (BioGRID) [PMID 26972000]; ERAL1 (IntAct/BioGRID) [PMID 30833792]; FAM86C1P (BioGRID) [PMID 33961781]; GATD3 (IntAct/BioGRID) [PMID 30833792]; GFM2 (IntAct/BioGRID) [PMID 30833792]; GHITM (IntAct/BioGRID) [PMID 28514442, 33961781]; GNAQ (IntAct/BioGRID) [PMID 21988832]; GOT1 (BioGRID) [PMID 33961781]; GPC3 (BioGRID) [PMID 33961781]; HDHD5 (IntAct/BioGRID) [PMID 30833792]; HNF4A (BIND) [PMID 14988562]; HTR2C (IntAct/BioGRID) [PMID 28514442, 33961781]; HTRA2 (IntAct/BioGRID) [PMID 31617661]; IARS2 (IntAct/BioGRID) [PMID 30833792]; IDH3B (IntAct/BioGRID) [PMID 30833792]; IMMP2L (IntAct/BioGRID) [PMID 31617661]; KCNA5 (IntAct/BioGRID) [PMID 28514442, 33961781]; L2HGDH (IntAct/BioGRID) [PMID 30833792]; LGALS3BP (IntAct/BioGRID) [PMID 30833792]; LMBR1L (BioGRID) [PMID 31073040]; LONP1 (IntAct/BioGRID) [PMID 30833792]; MTAP (BioGRID) [PMID 33961781]; MTHFD1L (IntAct/BioGRID) [PMID 30833792]; MZT1 (IntAct/BioGRID) [PMID 26496610].
NT5C3A interacts with NDUFAB1 (IntAct/BioGRID) [PMID 21988832]; NDUFS2 (IntAct/BioGRID) [PMID 30833792]; NMRAL1 (BioGRID) [PMID 31796584]; NUDT19 (IntAct/BioGRID) [PMID 30833792]; OCIAD1 (BioGRID) [PMID 32877691]; OR2A4 (BioGRID) [PMID 33961781]; ORAI1 (BioGRID) [PMID 33961781]; PCK2 (IntAct/BioGRID) [PMID 30833792]; PHF11 (BioGRID) [PMID 33961781]; PPP2R2B (BioGRID) [PMID 33961781]; PYCR1 (IntAct) [PMID 30833792]; PYCR2 (IntAct/BioGRID) [PMID 30833792]; RAB11B (IntAct/BioGRID) [PMID 28514442]; RAMP3 (BioGRID) [PMID 33961781]; RARS2 (IntAct/BioGRID) [PMID 30833792]; RNF115 (BioGRID) [PMID 33961781]; RSPH14 (IntAct/BioGRID) [PMID 28514442, 33961781]; SARAF (BioGRID) [PMID 33961781]; SHMT2 (IntAct/BioGRID) [PMID 30833792]; SLC39A12 (IntAct/BioGRID) [PMID 28514442, 33961781]; SLC39A4 (IntAct/BioGRID) [PMID 26186194, 28514442, 33961781]; SLC6A1 (BioGRID) [PMID 33961781]; SOX2 (BioGRID) [PMID 34732716]; SPAG6 (BioGRID) [PMID 33961781]; SSUH2 (BioGRID) [PMID 33961781].
NT5C3A interacts with STX17 (BioGRID) [PMID 33961781]; SUCLA2 (IntAct/BioGRID) [PMID 30833792]; SUCLG1 (IntAct/BioGRID) [PMID 30833792]; TBC1D22B (IntAct/BioGRID) [PMID 28514442, 33961781]; TBRG4 (IntAct/BioGRID) [PMID 30833792]; THEM6 (IntAct/BioGRID) [PMID 30833792]; TRIM67 (BioGRID) [PMID 36215168]; TUFM (IntAct/BioGRID) [PMID 30833792]; UBQLN1 (IntAct/BioGRID) [PMID 25910212]; UBQLN2 (IntAct/BioGRID) [PMID 32296183]; VANGL1 (IntAct/BioGRID) [PMID 21988832]; VWA8 (IntAct/BioGRID) [PMID 30833792].